Organism: Homo sapiens
Source: MSigDB 2026.2.Hs, GO biological process

Members (126):
- ADCY3 (adenylate cyclase 3)
- GSN (gelsolin)
- GNAI2 (G protein subunit alpha i2)
- LGMN (legumain)
- TMEM63C (transmembrane protein 63C)
- CLDN4 (claudin 4)
- ADCY4 (adenylate cyclase 4)
- CLDN16 (claudin 16)
- EDNRB (endothelin receptor type B)
- PDE1C (phosphodiesterase 1C)
- KCNMA1 (potassium calcium-activated channel subfamily M alpha 1)
- ABCG2 (ATP binding cassette subfamily G member 2 (JR blood group))
- PRKACG (protein kinase cAMP-activated catalytic subunit gamma)
- IGKV3-20 (immunoglobulin kappa variable 3-20)
- SLC5A2 (solute carrier family 5 member 2)
- ADCY9 (adenylate cyclase 9)
- CHRNB2 (cholinergic receptor nicotinic beta 2 subunit)
- MYO5B (myosin VB)
- MYO1E (myosin IE)
- AQP1 (aquaporin 1 (Colton blood group))
- JCHAIN (joining chain of multimeric IgA and IgM)
- PRKAR2B (protein kinase cAMP-dependent type II regulatory subunit beta)
- PDGFB (platelet derived growth factor subunit B)
- CYBA (cytochrome b-245 alpha chain)
- CLN3 (CLN3 lysosomal/endosomal transmembrane protein, battenin)
- XPNPEP3 (X-prolyl aminopeptidase 3)
- ADIPOQ (adiponectin, C1Q and collagen domain containing)
- CHRNA3 (cholinergic receptor nicotinic alpha 3 subunit)
- PRKACA (protein kinase cAMP-activated catalytic subunit alpha)
- SGK1 (serum/glucocorticoid regulated kinase 1)
- PRKAR1A (protein kinase cAMP-dependent type I regulatory subunit alpha)
- KCNQ1 (potassium voltage-gated channel subfamily Q member 1)
- OR51E2 (olfactory receptor family 51 subfamily E member 2)
- OXT (oxytocin/neurophysin I prepropeptide)
- HNF1A (HNF1 homeobox A)
- IGHA1 (immunoglobulin heavy constant alpha 1)
- ADCY8 (adenylate cyclase 8)
- AGTR1 (angiotensin II receptor type 1)
- CYP4A11 (cytochrome P450 family 4 subfamily A member 11)
- EDNRA (endothelin receptor type A)
- ADCY6 (adenylate cyclase 6)
- PTH (parathyroid hormone)
- WNK3 (WNK lysine deficient protein kinase 3)
- TACR1 (tachykinin receptor 1)
- PRKAR2A (protein kinase cAMP-dependent type II regulatory subunit alpha)
- PPP3CA (protein phosphatase 3 catalytic subunit alpha)
- AKR1C3 (aldo-keto reductase family 1 member C3)
- CHRNA7 (cholinergic receptor nicotinic alpha 7 subunit)
- CLCNKA (chloride voltage-gated channel Ka)
- SLC22A12 (solute carrier family 22 member 12)
- KLHL3 (kelch like family member 3)
- GNAS (GNAS complex locus)
- ADCY2 (adenylate cyclase 2)
- GAS6 (growth arrest specific 6)
- STK39 (serine/threonine kinase 39)
- ADM5 (adrenomedullin 5 (putative))
- STC1 (stanniocalcin 1)
- CYP4F2 (cytochrome P450 family 4 subfamily F member 2)
- TBC1D8B (TBC1 domain family member 8B)
- SLC5A4 (solute carrier family 5 member 4)
- BTC (betacellulin)
- PTPRO (protein tyrosine phosphatase receptor type O)
- ADCY7 (adenylate cyclase 7)
- INPP5K (inositol polyphosphate-5-phosphatase K)
- NPPB (natriuretic peptide B)
- AVPR2 (arginine vasopressin receptor 2)
- NPHS2 (NPHS2 stomatin family member, podocin)
- HBB (hemoglobin subunit beta)
- CHRNB4 (cholinergic receptor nicotinic beta 4 subunit)
- SLC22A6 (solute carrier family 22 member 6)
- MAGED2 (MAGE family member D2)
- GJA5 (gap junction protein alpha 5)
- WFS1 (wolframin ER transmembrane glycoprotein)
- AMN (amnion associated transmembrane protein)
- TRPV5 (transient receptor potential cation channel subfamily V member 5)
- CLDN19 (claudin 19)
- ADCY1 (adenylate cyclase 1)
- ATP6V1B1 (ATPase H+ transporting V1 subunit B1)
- F2RL1 (F2R like trypsin receptor 1)
- ADM (adrenomedullin)
- PTGER1 (prostaglandin E receptor 1)
- PTH1R (parathyroid hormone 1 receptor)
- OXSR1 (oxidative stress responsive kinase 1)
- NPR3 (natriuretic peptide receptor 3)
- CLCN5 (Cl-/H+ antiporter 5)
- PRKAR1B (protein kinase cAMP-dependent type I regulatory subunit beta)
- SLC12A3 (solute carrier family 12 member 3)
- SULF1 (sulfatase 1)
- MCAM (melanoma cell adhesion molecule)
- CD34 (CD34 molecule)
- SLC6A18 (solute carrier family 6 member 18)
- PIEZO2 (piezo type mechanosensitive ion channel component 2)
- CLCNKB (chloride voltage-gated channel Kb)
- AQP2 (aquaporin 2)
- CYP11B2 (cytochrome P450 family 11 subfamily B member 2)
- ATP6V0A4 (ATPase H+ transporting V0 subunit a4)
- AQP6 (aquaporin 6)
- SLC5A1 (solute carrier family 5 member 1)
- EMP2 (epithelial membrane protein 2)
- NPR1 (natriuretic peptide receptor 1)
- ADM2 (adrenomedullin 2)
- PRKACB (protein kinase cAMP-activated catalytic subunit beta)
- ADORA2A (adenosine A2a receptor)
- ADCY5 (adenylate cyclase 5)
- NHERF1 (NHERF family PDZ scaffold protein 1)
- HAS2 (hyaluronan synthase 2)
- KIRREL1 (kirre like nephrin family adhesion molecule 1)
- SULF2 (sulfatase 2)
- F2R (coagulation factor II thrombin receptor)
- PRKRIP1 (PRKR interacting protein 1)
- CYP4F12 (cytochrome P450 family 4 subfamily F member 12)
- AQP4 (aquaporin 4)
- SCN11A (sodium voltage-gated channel alpha subunit 11)
- PCSK5 (proprotein convertase subtilisin/kexin type 5)
- IGHA2 (immunoglobulin heavy constant alpha 2 (A2m marker))
- ITGA3 (integrin subunit alpha 3)
- AQP3 (aquaporin 3 (Gill blood group))
- AGT (angiotensinogen)
- WNK4 (WNK lysine deficient protein kinase 4)
- SLC15A2 (solute carrier family 15 member 2)
- EDN1 (endothelin 1)
- SLC4A5 (solute carrier family 4 member 5)
- CORIN (corin, serine peptidase)
- HYAL2 (hyaluronidase 2)
- SPX (spexin hormone)
- AVP (arginine vasopressin)

Gene set: GOBP_RENAL_SYSTEM_PROCESS
renal system process
Exact source: GO:0003014
